Gene set: Glycosphingolipid Catabolic Process (GO:0046479)
Species: Homo sapiens
Database: Enrichr library GO Biological Process 2026
Set type: genes annotated to a Gene Ontology biological process
Resource: http://www.geneontology.org/

Genes (18):
- ENPP7 (ectonucleotide pyrophosphatase/phosphodiesterase 7)
- GALC (galactosylceramidase)
- GBA2 (glucosylceramidase beta 2)
- GBA3 (glucosylceramidase beta 3 (gene/pseudogene))
- GLA (galactosidase alpha)
- GLB1 (galactosidase beta 1)
- GM2A (ganglioside GM2 activator)
- HEXA (hexosaminidase subunit alpha)
- HEXB (hexosaminidase subunit beta)
- LCT (lactase)
- M6PR (mannose-6-phosphate receptor, cation dependent)
- NEU1 (neuraminidase 1)
- NEU2 (neuraminidase 2)
- NEU3 (neuraminidase 3)
- NEU4 (neuraminidase 4)
- SMPD1 (sphingomyelin phosphodiesterase 1)
- SUMF1 (sulfatase modifying factor 1)
- SUMF2 (sulfatase modifying factor 2)
